Organism: Homo sapiens
Source: Harmonizome dataset PFOCR Pathway Figure Associations 2024
Set type: pathway
Association: protein-pathway associations extracted from figures in published literature
Measurement: association by literature curation

Genes (14):
- AGT (angiotensinogen)
- AR (androgen receptor)
- BMP4 (bone morphogenetic protein 4)
- C2 (complement C2)
- FOXC1 (forkhead box C1)
- FOXC2 (forkhead box C2)
- FOXD1 (forkhead box D1)
- GDNF (glial cell derived neurotrophic factor)
- PAX2 (paired box 2)
- RET (ret proto-oncogene)
- ROBO2 (roundabout guidance receptor 2)
- SLIT2 (slit guidance ligand 2)
- SPRY1 (sprouty RTK signaling antagonist 1)
- WNT11 (Wnt family member 11)

Set: PMC2716750__F1
Gene regulatory networks in kidney development (Pathway Figure Optical Character Recognition, )
Study: PMC2716750
Link: https://pfocr.wikipathways.org/figures/PMC2716750__F1.html
